negative regulation of primary cell septum biogenesis
Candida dubliniensis CD36, Gene Ontology annotations

Any process that stops, prevents or reduces the frequency, rate or extent of primary cell septum biogenesis.

Identifier: GO:1905757
Parent terms: is a negative regulation of mitotic division septum assembly; is a regulation of primary cell septum biogenesis
Regulates: negatively regulates primary cell septum biogenesis
Aspect: biological process
Evidence codes: IEA electronic annotation

Genes annotated directly (1):
- CDC28 (cyclin-dependent serine/threonine-protein kinase): acts upstream of or within, IEA
